# doxorubicin transport

Organism: Macaca mulatta
Source: Gene Ontology annotations
Aspect: biological process
Evidence codes: IEA electronic annotation

The directed movement of a doxorubicin into, out of or within a cell, or between cells, by means of some agent such as a transporter or pore.

Genes annotated directly (1):
- RALBP1 (ralA binding protein 1): involved in, IEA

Identifier: GO:1900753
Synonyms: (1S,3S)-3,5,12-trihydroxy-3-(hydroxyacetyl)-10-methoxy-6,11-dioxo-1,2,3,4,6,11-hexahydrotetracen-1-yl 3-amino-2,3,6-trideoxy-alpha-L-lyxo-hexopyranoside transport
Parent terms: is a organic hydroxy compound transport; is a nitrogen compound transport; is a glycoside transport
